Relations of Homo sapiens SPMAP2L in curated interaction databases, through Pathway Commons

SPMAP2L interacts with BRCA1 (BioGRID) [PMID 26831064].